abdominal 5 neuroblast NB5-2
Drosophila melanogaster, FlyBase phenotype annotations (phenotypic class, or the anatomical structure affected)

Any neuroblast NB5-2 (FBbt:00001376) that is part of some abdominal segment 5 (FBbt:00000026).

Identifier: FBbt:00003613
Synonyms: A5 neuroblast 6; A5 neuroblast NB5-2; abdominal 5 neuroblast 6; abdominal 5 neuroblast NB5-2; abdominal 5 ventro-medial neuroblast; neuroblast 6 of abdominal segment 5
Parent terms: is a abdominal neuroblast NB5-2; is a anterior abdominal neuroblast; part of abdominal segment 5

Genes whose perturbation gives this phenotype (1):
- mud (mushroom body defect): mud<2> PMID:8313986
